Gene set: CHROMOSOME, TELOMERIC REPEAT REGION
Species: Homo sapiens
Database: Enrichr library COMPARTMENTS Curated 2025
Set type: proteins located in a subcellular compartment
Resource: https://compartments.jensenlab.org/Search

Genes (13):
CTC1, XRCC5, TERT, LRIF1, TEN1, TINF2, XRCC6, TERF1, ACD, TERF2IP, POT1, STN1, TERF2
